miR-1017-3p
Drosophila melanogaster, TargetScan Fly 7.2

Method: predicted from conserved seed matches in 3' UTRs; 8mer sites are usually the strongest, then 7mer-m8 and 7mer-A1

Predicted targets whose best site is 7mer-a1 (281):
bc10 Rbp6 Glut4EF CdGAPr DCP2 lilli rib tipE Cyp6a18 Brd para garz Trpml alpha-Est10 CG10936 corto CG6959 l(3)neo38 CG11537 CG13739 Mkk4 Nckx30C CG8726 dikar l(3)L1231
SK Nf1 Upf2 Syt12 Nulp1 ssp2 Ggamma1 sosie trio nito lqf RtGEF mamo E(spl)mgamma-HLH CG32085 Rgk3 Galphaq DAT CG33521 CG45002 CG13634 stet Socs44A cue bin3
Frq1 CG13344 Fas1 CG13954 sli Dpp10 Usp16-45 cm Herc4 CG7011 Cbp53E Camta CG4882 E(spl)mdelta-HLH CG8841 CG42674 wdb heix ics subdued shakB CG14960 Usf Amph ort
CG14043 ps scrt CG4596 nerfin-1 Sur-8 brk pns dally CG11529 Tango11 CDase Kua CG11414 hid bcd mino Myc CanB mAChR-A net MCU Osi7 Pura CG16798
CG13272 Mipp1 CG8745 Irk1 sas fz CG5447 CG12541 CG14478 CG1513 dhd CG30392 alka alpha-Est9 CG42260 kek6 CG12121 Frq2 hpo bab2 CG12155 PsGEF glob1 krz red
CG45086 pHCl-1 Ret Mrp5 Ace CG3961 dock CG10809 fmt Cks85A form3 fz3 CG14234 Hs3st-B Rabex-5 SmydA-3 CG8468 LanB2 E(spl)m3-HLH CG32278 mub RhoGAP18B CG5276 Nepl4 Tep3
baz Mef2 Vav Rab3-GEF CG44422 CG32547 Nrt Pbp95 spdi svr CG8192 fz4 CG16700 Nrx-1 C15 hbt scpr-B CG7884 Shaw sbb CG5639 CG1317 CG42340 Efa6 CG42788
Eip74EF dpr6 Bsg fdl CG4619 CG4558 pcs CG31191 kuz Hk witty Corin dco Swim CG7556 Gycbeta100B IKKbeta Wsck CG1578 CG14883 CG42638 Alk GPHR E(spl)m5-HLH Np
CG34357 ProRS-m La stx RASSF8 Liprin-alpha bap nahoda toc babo Tom ND-B14.5B CG13578 Smurf CG33090 CG7781 PKD CG33143 CG12290 CG31687 CG9518 Ts CG12025 CG5612 Cf2
CG10019 Pvr msl-1 vvl CG43066 fus Pde1c Asph Slip1 HisT RN-tre CG14015 RhoGAP100F Ca-beta brp CG6051 CG14005 AP-1sigma aqz E(spl)m7-HLH nAChRalpha3 a6 CG32982 CG13685 alpha-Man-IIb
Syt14 CG42750 CG31688 Cngl CG15080 CG13630 Tango9 Fitm Hr38 CG3630 Ppcs CG31145 BuGZ side-VIII emc CG13606 Dscam1 Vrp1 Dora CG10359 jv TyrR Mlf CG31468 CG5516
CG7772 Cdc50 chn CG14186 frtz chinmo

Predicted targets whose best site is 7mer-m8 (53):
CCT2, snRNP-U1-70K, Dh31-R, Khc-73, CG9727, CG17027, TTLL15, Samuel, CG1888, CG6329, sns, CG3611, kirre, mlt, CG45544, CG6685, CG43397, Fas2, CG12851, CG30419, CG42458, CG3556, Agpat2, Mkp3, loaf,
slo, Zdhhc8, CG1620, parvin, Hipk, Magi, CG46316, grk, comm2, CG42362, Orco, Pgant3, CG2901, Dp1, Clic, Tpst, CG32333, Sesn, Ypel, CG31098, REPTOR, CG10953, Eaat1, Ten-a, CG9813,
Act88F, CG42450, CG31948

Predicted targets whose best site is 8mer (43):
ago, AGO1, aop, Bet3, bgm, bma, Cad96Ca, CG11044, CG12822, CG15643, CG3078, CG42327, CG43707, CG5521, CG8301, CG9297, CycD, Dgk, dtn, E(spl)m4-BFM, E(spl)malpha-BFM, Galk, inc, Klp98A, ldd,
nAChRalpha5, Osi9, PAPLA1, Pka-C1, Pkc53E, Reg-5, ric8a, ro, RSG7, Rsph4a, Rtel1, Sam-S, Sdr, sm, Srpk79D, Teh4, Timp, Tl
